Set: GOLGI-ASSOCIATED VESICLE MEMBRANE
Species: Homo sapiens
Database: Enrichr library COMPARTMENTS Curated 2025
Set type: proteins located in a subcellular compartment
Resource: https://compartments.jensenlab.org/Search

Genes (49):
AFTPH, AP1B1, AP1G1, AP1G2, AP1M1, AP1M2, AP1S1, AP1S2, AP1S3, AP2A1, AP4B1, ARCN1, CFTR, CLBA1, CNGA2, CNGA4, CNGB1, COPA, COPB1, COPB2, COPE, COPG1, COPG2, COPZ1, COPZ2,
CSPG5, DIPK2A, GJA1, GOPC, GPHRA, ITM2B, NCALD, PI4KA, PKD1, RASSF9, RHOD, RHOQ, SCYL1, SLC18A3, SPPL2A, SPPL2B, SPPL2C, SPPL3, SYNRG, TMED3, TMED7, VMA12, ZDHHC13, ZDHHC17
